Phenotype: abnormal vomer bone morphology
Species: Mus musculus
Database: Mouse Genome Informatics, Mammalian Phenotype annotations of single-gene genotypes
Description: any structural anomaly of the triangular flat bone of the nasal septum
Identifier: MP:0000098
Parent terms: is a abnormal viscerocranium morphology
Child terms with annotated genes: absent vomer bone (2); small vomer bone (8)

Genes whose perturbation gives this phenotype (8):
- Arl6 (ADP-ribosylation factor-like 6): Arl6<tm2Vcs>/Arl6<tm2Vcs> PMID:27170093
- Chuk (conserved helix-loop-helix ubiquitous kinase): Chuk<tm1.1Mpa>/Chuk<tm1.1Mpa> PMID:17351639
- Dlx5 (distal-less homeobox 5): Dlx5<tm1Jlr>/Dlx5<tm1Jlr> PMID:10433912
- Gsc (goosecoid homeobox): Gsc<tm1Pgr>/Gsc<tm1Pgr> PMID:7555718; Gsc<tm1Pgr>/Gsc<tm1Pgr> PMID:9533949
- Hyal2 (hyaluronoglucosaminidase 2): Hyal2<tm1.1Bfla>/Hyal2<tm1.1Bfla> PMID:28081210
- Loxl3 (lysyl oxidase-like 3): Loxl3<tm1.1Jgao>/Loxl3<tm1.1Jgao> PMID:26307084
- sho (shorthead): sho/sho PMID:13893329
- Tbx22 (T-box 22): Tbx22<tm1.1Sta>/Tbx22<tm1.1Sta> PMID:19648291; Tbx22<tm1.1Sta>/Y PMID:19648291

Further genes annotated to more specific terms (5):
Apaf1, Kcnj2, Mn1, Trps1, Vax1
